# histone h2a acetylation

Organism: Homo sapiens
Source: Harmonizome dataset GO Biological Process Annotations 2015
Set type: biological process

The modification of histone H2A by the addition of an acetyl group. (Gene Ontology, GO_0043968)

Genes (12):
MORF4L1, MEAF6, ING3, BRD8, ACTL6A, RUVBL1, YEATS4, TRRAP, EP400, EPC1, RUVBL2, DMAP1

Link: http://amigo.geneontology.org/amigo/term/GO:0043968
